Disease: Diabetes Mellitus, Ketosis-Prone
Species: Homo sapiens
Database: DisGeNET, all sources
UMLS: C3837958
Class: Disease or Syndrome

Score 0.3 or more (44):
- PAX4 (paired box 4)
- INS (insulin)
- HLA-DRB1 (major histocompatibility complex, class II, DR beta 1)
- CAT (catalase)
- CD69 (CD69 molecule)
- CHRM2 (cholinergic receptor muscarinic 2)
- CP (ceruloplasmin)
- CRP (C-reactive protein)
- CTSH (cathepsin H)
- DDIT3 (DNA damage inducible transcript 3)
- HLA-DQA1 (major histocompatibility complex, class II, DQ alpha 1)
- HLA-DQB1 (major histocompatibility complex, class II, DQ beta 1)
- HP (haptoglobin)
- HSD11B2 (hydroxysteroid 11-beta dehydrogenase 2)
- IFNG (interferon gamma)
- IGF1 (insulin like growth factor 1)
- IL2RA (interleukin 2 receptor subunit alpha)
- IL6 (interleukin 6)
- IL10 (interleukin 10)
- ITPR3 (inositol 1,4,5-trisphosphate receptor type 3)
- KCNJ11 (potassium inwardly rectifying channel subfamily J member 11)
- NOS1 (nitric oxide synthase 1)
- NOS3 (nitric oxide synthase 3)
- PRKCQ (protein kinase C theta)
- CCL20 (C-C motif chemokine ligand 20)
- SLC11A1 (solute carrier family 11 member 1)
- STAT3 (signal transducer and activator of transcription 3)
- ABCC8 (ATP binding cassette subfamily C member 8)
- HNF1A (HNF1 homeobox A)
- TNF (tumor necrosis factor)
- TYK2 (tyrosine kinase 2)
- AIFM1 (apoptosis inducing factor mitochondria associated 1)
- SH2B3 (SH2B adaptor protein 3)
- CLEC16A (C-type lectin domain containing 16A)
- PTPN22 (protein tyrosine phosphatase non-receptor type 22)
- FGF21 (fibroblast growth factor 21)
- IL19 (interleukin 19)
- IL20 (interleukin 20)
- SLC29A3 (solute carrier family 29 member 3)
- BACH2 (BACH transcriptional regulator 2)
- C1QTNF6 (C1q and TNF related 6)
- GLIS3 (GLIS family zinc finger 3)
- IL27 (interleukin 27)
- CASP12 (caspase 12 (gene/pseudogene))

Score 0.1 to 0.3 (2):
IGF2 NEUROD1

Score below 0.1, mostly text-mined (11):
GCG, FCGR3A, FCGR3B, G6PD, GAD2, GLUL, SREBF1, NEUROG3, SLC30A10, RBM45, SLC30A8
